Phenotype: retinal cone cell
Organism: Danio rerio
Source: ZFIN single-gene phenotypes, by affected structure or process
Aspect: zebrafish anatomy
One of the two photoreceptor cell types in the vertebrate retina. In cones the photopigment is in invaginations of the cell membrane of the outer segment. Cones are less sensitive to light than rods, but they provide vision with higher spatial and temporal acuity, and the combination of signals from cones with different pigments allows color vision.
Identifier: ZFA:0009262
Synonyms: retinal cone cells
Parent terms: is a eye photoreceptor cell
Child terms with annotated genes: long double cone cell (14); short double cone cell (10); long single cone cell (3); short single cone cell (6)

Genes whose perturbation gives this phenotype (113):
- abcc4 (ATP binding cassette subfamily C member 4 (PEL blood group)): (cell body mislocalised) abcc4<zf560/zf560> ZDB-PUB-190128-2
- ahi1 (Abelson helper integration site 1): (lacks all parts of type retinal cone cell photoreceptor outer segment) ahi1<lri46/lri46> ZDB-PUB-170125-1; (photoreceptor cell outer segment organization decreased process quality) ahi1<lri46/lri46> ZDB-PUB-170125-1; (has fewer parts of type retinal cone cell photoreceptor outer segment) ahi1<lri46/lri46> ZDB-PUB-170125-1; 4 more
- aipl2: (decreased amount) aipl2<s341/s341>; oki061Tg ZDB-PUB-200131-6; (absent) aipl2<oki6/oki6> ZDB-PUB-170406-7; (shape) aipl2<s341/s341>; oki061Tg ZDB-PUB-200131-6
- atoh7 (atonal bHLH transcription factor 7): (decreased amount) atoh7<th241/th241> ZDB-PUB-241121-9; (cone photoreceptor outer segment disorganized) atoh7<th241/th241> ZDB-PUB-241121-9
- atp6v0e1 (ATPase H+ transporting V0 subunit e1): (photoreceptor outer segment decreased length) atp6v0e1<ucd6/ucd6> ZDB-PUB-170914-3
- b9d2 (B9 domain containing 2): (photoreceptor outer segment decreased amount) b9d2<uab17/uab17> (AB) ZDB-PUB-221220-6; (decreased amount) b9d2<uab17/uab17> (AB) ZDB-PUB-221220-6
- banp (BTG3 associated nuclear protein): (decreased amount) banp<rw337/rw337> ZDB-PUB-220810-2
- cacna1fa (calcium voltage-gated channel subunit alpha1 Fa): (quality) cacna1fa<s343> ZDB-PUB-060503-2; (quality) cacna1fa<s398> ZDB-PUB-060503-2; (cone cell pedicle morphology) cacna1fa<s129/s129> (TL) ZDB-PUB-140317-41; 5 more
- cc2d2a (coiled-coil and C2 domain containing 2A): (photoreceptor outer segment decreased length) cc2d2a<w38/w38> ZDB-PUB-110811-12; (photoreceptor outer segment malformed) cc2d2a<w38/w38> ZDB-PUB-110811-12; (photoreceptor outer segment decreased amount) cc2d2a<uab16/uab16> (AB) ZDB-PUB-221220-6; 2 more
- cdhr1a (cadherin related family member 1a): (decreased amount) ucd1Tg + CRISPR3-cdhr1a + CRISPR4-cdhr1a ZDB-PUB-201218-8
- cdk1 (cyclin dependent kinase 1): (decreased amount) cdk1<tju1/tju1> (TU) ZDB-PUB-210410-2
- cep290 (centrosomal protein 290): (decreased amount) cep290<fh297/fh297> ZDB-PUB-190411-9; (cone photoreceptor outer segment disorganized) cep290<fh297/fh297> ZDB-PUB-190411-9; (cone photoreceptor outer segment decreased amount) cep290<fh297/fh297> ZDB-PUB-190411-9; 2 more
- cerkl (CERK like autophagy regulator): (photoreceptor outer segment degenerate) cerkl<hzu3/hzu3> ZDB-PUB-170412-3; (decreased amount) cerkl<hzu3/hzu3> ZDB-PUB-170412-3; (photoreceptor outer segment decreased length) cerkl<hzu3/hzu3> ZDB-PUB-170412-3
- cfap20 (cilia and flagella associated protein 20): (disorganized) cfap20<ua5025/ua5025> (AB) ZDB-PUB-221105-1; (decreased length) cfap20<ua5025/ua5025> (AB) ZDB-PUB-221105-1; (decreased length) cfap20<ua5025/ua5025>; kj9Tg (AB) ZDB-PUB-221105-1
- chaf1b (chromatin assembly factor 1, subunit B): (decreased amount) chaf1b<t24412/t24412>; sb15Tg (TU) ZDB-PUB-071227-18
- chd7 (chromodomain helicase DNA binding protein 7): (photoreceptor cell outer segment organization decreased process quality) chd7<hsi3/hsi3> ZDB-PUB-221108-16; (cone photoreceptor outer segment decreased length) chd7<hsi3/hsi3> ZDB-PUB-221108-16; (cone photoreceptor outer segment decreased length) chd7<hsi3/+> ZDB-PUB-221108-16; 1 more
- clcc1 (chloride channel CLIC like 1): (decreased amount) WT + MO1-clcc1 ZDB-PUB-180830-9; (structure) WT + MO1-clcc1 ZDB-PUB-180830-9; (decreased functionality) clcc1<nds201/nds201> ZDB-PUB-180830-9; 1 more
- cplx4a (complexin 4a): (lacks all parts of type retinal cone cell photoreceptor outer segment) WT + MO1-cplx4a ZDB-PUB-130610-14; (decreased length) WT + MO1-cplx4a ZDB-PUB-130610-14
- crb2a (crumbs cell polarity complex component 2a): (absent) crb2a<m289/m289> (AB) ZDB-PUB-230120-2
- crb2b (crumbs cell polarity complex component 2b): (increased distribution) crb2b<zju201/zju201> (AB/TU) ZDB-PUB-210328-2
- dhdds (dehydrodolichyl diphosphate synthase): (photoreceptor outer segment absent) WT + MO1-dhdds ZDB-PUB-110214-4
- dnmt1 (DNA methyltransferase 1): (morphology) dnmt1<s872/s872> ZDB-PUB-101209-12
- dre-mir-216a (microRNA 216a-1): (decreased amount) mi2001Tg + MO1-dre-mir-216a + MO2-dre-mir-216a ZDB-PUB-150204-8
- dync1h1 (dynein, cytoplasmic 1, heavy chain 1): (organelle mislocalised) WT + MO1-dync1h1 ZDB-PUB-100427-11; (malformed) dync1h1<mw20/mw20> ZDB-PUB-100427-11; (malformed) dync1h1<mw20/mw20>; fl1Tg ZDB-PUB-100427-11; 1 more
- dync1li1 (dynein, cytoplasmic 1, light intermediate chain 1): (degenerate) dync1li1<he2/he2> (AB) ZDB-PUB-230123-3; (nucleus disorganized) dync1li1<he2/he2> (AB) ZDB-PUB-230123-3; (cone photoreceptor outer segment decreased length) dync1li1<he2/he2> (AB) ZDB-PUB-230123-3
- egr1 (early growth response 1): (undifferentiated) AB + MO6-egr1 ZDB-PUB-130222-28
- ehmt2 (euchromatic histone lysine methyltransferase 2): (absent) AB + MO1-ehmt2 ZDB-PUB-160823-4
- emc3 (ER membrane protein complex subunit 3): (decreased amount) emc3<a1/a1> (AB) ZDB-PUB-050221-8
- eml1 (EMAP like 1): (photosensitive) WT + MO1-eml1 ZDB-PUB-131204-1; (detection of light stimulus involved in visual perception increased process quality) WT + MO1-eml1 ZDB-PUB-131204-1
- epb41l5 (erythrocyte membrane protein band 4.1 like 5): (decreased amount) epb41l5<b781/b781>; fl1Tg ZDB-PUB-080209-7; (mislocalised) epb41l5<b781/b781>; fl1Tg ZDB-PUB-080209-7
- exoc5 (exocyst complex component 5): (photoreceptor cell outer segment organization decreased process quality) exoc5<sa23168/sa23168>; fl1Tg (AB/TU) ZDB-PUB-210603-10; (photoreceptor outer segment decreased length) exoc5<sa23168/sa23168> ZDB-PUB-170722-5; (photoreceptor outer segment decreased amount) exoc5<sa23168/sa23168> ZDB-PUB-170722-5; 3 more
- eys (EGF-like photoreceptor maintenance factor): (decreased amount) eys<sny10/sny10> ZDB-PUB-161016-10; (morphology) eys<sny10/sny10> ZDB-PUB-161016-10; (decreased amount) eys<sny14/sny14> ZDB-PUB-161016-10; 6 more
- fad: (decreased length) fad<tm63c/tm63c> ZDB-PUB-061010-4
- gatd3l (glutamine amidotransferase class 1 domain containing 3, like): (photoreceptor inner segment decreased amount) TL + MO2-gatd3l ZDB-PUB-160302-15; (mitochondrion decreased amount) TL + MO2-gatd3l ZDB-PUB-160302-15; (mitochondrion decreased amount) TL + MO1-gatd3l ZDB-PUB-160302-15; 2 more
- gdf6a (growth differentiation factor 6a): (decreased length) gdf6a<s327/s327> ZDB-PUB-200422-127; (decreased size) gdf6a<s327/s327> ZDB-PUB-200422-127; (cone photoreceptor outer segment decreased size) gdf6a<s327/s327>; mi2007Tg ZDB-PUB-200422-127; 6 more
- get1 (guided entry of tail-anchored proteins factor 1): (cytoskeleton of presynaptic active zone decreased amount) get1<hi1482Tg/hi1482Tg> ZDB-PUB-160610-10; (synaptic transmission, glutamatergic decreased process quality) get1<hi1482Tg/hi1482Tg> ZDB-PUB-151125-15; (cytoskeleton of presynaptic active zone decreased size) get1<hi1482Tg/hi1482Tg> ZDB-PUB-160610-10
- gja9a (gap junction protein alpha 9a): (transmission of nerve impulse process quality) gja9a<hu1795/hu1795> (TL) ZDB-PUB-170214-336
- gnl2 (G protein nucleolar 2): (decreased amount) gnl2<bw41c/bw41c> ZDB-PUB-110524-17
- grk1b (G protein-coupled receptor kinase 1 b): (cone photoresponse recovery decreased occurrence) grk1b<nc201/nc201> ZDB-PUB-181030-6; (absent) grk1b<nc201/nc201> ZDB-PUB-181030-6; (cone photoresponse recovery delayed) grk1b<nc201/nc201> ZDB-PUB-181030-6
- grk7a (G protein-coupled receptor kinase 7a): (cone photoresponse recovery decreased occurrence) grk7a<nc200/nc200> ZDB-PUB-181030-6; (absent) grk7a<nc200/nc200> ZDB-PUB-181030-6; (cone photoresponse recovery delayed) grk7a<nc200/nc200> ZDB-PUB-181030-6
- guca1c (guanylate cyclase activator 1C): (absent) guca1c<ucl1/ucl1> (AB) ZDB-PUB-200520-1
- gucy2f (guanylate cyclase 2F, retinal): (decreased amount) WT + MO2-gucy2f ZDB-PUB-120305-2; (decreased amount) WT + MO1-gucy2f ZDB-PUB-120305-2
- hes4 (hes family bHLH transcription factor 4): (decreased amount) her9<uky3/uky3> ZDB-PUB-200711-8; (decreased amount) her9<uky2/uky2> ZDB-PUB-200711-8; (cone photoreceptor outer segment decreased length) her9<uky2/uky2> ZDB-PUB-200711-8; 1 more
- id2a (inhibitor of DNA binding 2a): (absent) WT + MO1-id2a ZDB-PUB-101018-26; (absent) WT + MO1-id2a ZDB-PUB-120928-17
- ift172 (intraflagellar transport 172): (morphology) ift172<hi2211Tg/hi2211Tg> ZDB-PUB-090116-17
- ift38 (intraflagellar transport 38): (decreased amount) cluap1<au5/au5> ZDB-PUB-140628-4; (decreased distribution) cluap1<au5/au5> ZDB-PUB-140628-4
- ift54 (intraflagellar transport 54): (decreased amount) traf3ip1<tp49d/tp49d> ZDB-PUB-160519-37; (absence due to degeneration) traf3ip1<tp49d/tp49d> ZDB-PUB-160519-37
- ift57 (intraflagellar transport 57 homolog (Chlamydomonas)): (morphology) ift57<hi3417Tg/hi3417Tg> ZDB-PUB-090116-17; (decreased length) ift57<hi3417Tg/hi3417Tg> ZDB-PUB-080527-11
- ift70 (intraflagellar transport 70): (decreased amount) ift70<m477/m477> ZDB-PUB-160519-37; (absence due to degeneration) ift70<m477/m477> ZDB-PUB-160519-37
- ift88 (intraflagellar transport 88 homolog): (morphology) ift88<tz288/tz288> ZDB-PUB-090116-17; (decreased amount) ift88<tz288/tz288> ZDB-PUB-170901-13; (degenerate) ift88<tz288/tz288> ZDB-PUB-170901-13; 3 more
- insm1a (INSM transcriptional repressor 1a): (decreased amount) WT + MO3-insm1a ZDB-PUB-130709-31
- irx1a (iroquois homeobox 1a): (decreased amount) WT + MO2-irx1a ZDB-PUB-060210-6; (decreased amount) WT + MO4-irx1a ZDB-PUB-101108-27; (decreased amount) WT + MO3-irx1a ZDB-PUB-060210-6
- irx7 (iroquois homeobox 7): (decreased amount) AB + MO3-irx7 ZDB-PUB-120430-19
- kcnj13 (potassium inwardly rectifying channel subfamily J member 13): (mitochondrion increased size) kcnj13<td15/td15> ZDB-PUB-190309-2; (mitochondrion morphology) kcnj13<td15/td15> ZDB-PUB-190309-2; (mitochondrion circular) kcnj13<td15/td15> ZDB-PUB-190309-2
- kif17 (kinesin family member 17): (cellular quality) AB/TU + MO1-kif17 ZDB-PUB-080306-29
- kif3a (kinesin family member 3A): (decreased amount) kif3a<sa1617/sa1617> ZDB-PUB-160730-7; (non-functional) kif3a<sa1617/sa1617> ZDB-PUB-160730-7; (decreased distribution) kif3a<sa1617/sa1617> ZDB-PUB-160730-7; 4 more
- kif3b (kinesin family member 3B): (degenerate) kif3b<jj203/jj203> ZDB-PUB-170901-13
- lca5 (lebercilin LCA5): (degeneration) lca5<zf3156/zf3156> ZDB-PUB-190729-7; (cone photoreceptor outer segment degenerate) lca5<zf3156/zf3156> ZDB-PUB-190729-7
- mak (male germ cell-associated kinase): (apoptotic) mak<s351/s351> ZDB-PUB-240530-15
- mcu (mitochondrial calcium uniporter): (calcium import into the mitochondrion decreased efficacy) mcu<w249a/w249a> ZDB-PUB-201002-211
- mir18a (microRNA 18a): (increased amount) mir18a<mi5012/mi5012> ZDB-PUB-190108-10; (increased amount) AB + MO2-mir18a ZDB-PUB-190108-10
- mir18b (microRNA 18b): (increased amount) AB + MO1-mir18b ZDB-PUB-190108-10
- mir18c (microRNA 18c): (increased amount) AB + MO1-mir18c ZDB-PUB-190108-10
- mks1 (MKS transition zone complex subunit 1): (photoreceptor outer segment decreased amount) mks1<uab12/uab12> (AB) ZDB-PUB-221220-6
- mmp14a (matrix metallopeptidase 14a (membrane-inserted)): (decreased amount) WT + MO4-mmp14a + MO5-tp53 ZDB-PUB-130125-14
- mpv17 (mitochondrial inner membrane protein MPV17): (absorption of visible light process quality) mpv17<a9/a9> ZDB-PUB-191005-1
- napbb (N-ethylmaleimide-sensitive factor attachment protein, beta b): (decreased amount) napbb<rw76b/rw76b> ZDB-PUB-130708-49
- ndrg1a (N-myc downstream regulated 1a): (photoreceptor outer segment decreased volume) TL + MO1-ndrg1a ZDB-PUB-161105-9
- neurod1 (neuronal differentiation 1): (absent) AB + MO1-neurod1 ZDB-PUB-151119-1; (decreased amount) AB + MO1-neurod1 ZDB-PUB-151119-1; (decreased amount) AB + CRISPR1-neurod1 ZDB-PUB-151119-1
- nrl (neural retina leucine zipper): (apoptotic process increased process quality) nrl<hzu16/hzu16> ZDB-PUB-220305-14
- nsfa (N-ethylmaleimide-sensitive factor a): (decreased amount) nsfa<st53/st53> ZDB-PUB-130708-49
- panx1a (pannexin 1a): (regulation of calcium ion transmembrane transport decreased process quality) panx1a<nhi6/nhi6> ZDB-PUB-180130-1; (cellular response to light stimulus process quality) panx1a<nhi6/nhi6> ZDB-PUB-180130-1
- panx1b (pannexin 1b): (cellular response to light stimulus process quality) panx1b<nhi7/nhi7> ZDB-PUB-180130-1; (regulation of calcium ion transmembrane transport decreased process quality) panx1b<nhi7/nhi7> ZDB-PUB-180130-1
- pard3ab (par-3 family cell polarity regulator alpha, b): (decreased amount) AB + MO1-pard3ab ZDB-PUB-040325-1
- pcdh15b (protocadherin-related 15b): (cone photoreceptor outer segment decreased length) pcdh15b<uot15/uot15> ZDB-PUB-211022-44; (has fewer parts of type retinal cone cell cone photoreceptor outer segment) pcdh15b<uot14/uot14> ZDB-PUB-211022-44; (cone photoreceptor outer segment decreased length) pcdh15b<uot14/uot14> ZDB-PUB-211022-44; 2 more
- pde6c (phosphodiesterase 6C, cGMP-specific, cone, alpha prime): (decreased amount) pde6c<w59/w59>; w62Tg ZDB-PUB-100112-21; (degenerate) pde6c<w59/w59>; ucd1Tg ZDB-PUB-140317-24; (cell death increased process quality) pde6c<w59/w59> ZDB-PUB-140317-24; 6 more
- pdx1 (pancreatic and duodenal homeobox 1): (cell body decreased thickness) pdx1<sa280/sa280> ZDB-PUB-211202-10; (cone photoreceptor outer segment decreased length) pdx1<sa280/sa280> ZDB-PUB-211202-10
- pitpnb (phosphatidylinositol transfer protein, beta): (photoreceptor outer segment decreased amount) AB + MO1-pitpnb ZDB-PUB-100621-10; (photoreceptor outer segment decreased amount) AB + MO2-pitpnb ZDB-PUB-100621-10
- poc1b (POC1 centriolar protein B): (decreased length) AB/TU + MO2-poc1b ZDB-PUB-140722-9; (photoreceptor outer segment aplastic/hypoplastic) AB/TU + MO2-poc1b ZDB-PUB-140722-9; (decreased length) AB/TU + MO1-poc1b ZDB-PUB-140722-9; 1 more
- pomgnt1 (protein O-linked mannose N-acetylglucosaminyltransferase 1 (beta 1,2-)): (decreased amount) pomgnt1<zf3359/zf3359> ZDB-PUB-200510-13
- pomt1 (protein-O-mannosyltransferase 1): (cone cell pedicle shape) pomt1<sa14667/sa14667> (AB) ZDB-PUB-240126-13; (decreased distribution) pomt1<sa14667/sa14667> (AB) ZDB-PUB-240126-13
- pomt2 (protein-O-mannosyltransferase 2): (decreased distribution) pomt2<zf3886/zf3886> (AB/TU) ZDB-PUB-221212-6; (decreased amount) pomt2<zf3886/zf3886> (AB/TU) ZDB-PUB-221212-6; (apoptotic process increased process quality) pomt2<zf3886/zf3886> (AB/TU) ZDB-PUB-221212-6
- prim1 (DNA primase subunit 1): (absent) prim1<rw255/rw255> (RW) ZDB-PUB-080306-9
- rab11fip4a (RAB11 family interacting protein 4 (class II) a): (decreased amount) WT + MO1-rab11fip4a ZDB-PUB-060210-4
- rer1 (retention in endoplasmic reticulum sorting receptor 1): (decreased amount) AB + MO2-rer1 ZDB-PUB-130403-6
- rho (rhodopsin): (degenerate) rho<ouc2003/ouc2003> ZDB-PUB-170901-13
- rp2 (RP2 activator of ARL3 GTPase): (photoreceptor outer segment decreased length) rp2<hzu1/hzu1> (AB) ZDB-PUB-150603-4; (photoreceptor outer segment absent) AB + MO4-rp2 ZDB-PUB-110207-17; (photoreceptor outer segment increased length) rp2<hzu1/hzu1> (AB) ZDB-PUB-150603-4
- rpgrb (retinitis pigmentosa GTPase regulator b): (absent) AB + MO2-rpgrb ZDB-PUB-091215-31
- rpgrip1 (RPGR interacting protein 1): (synapse mislocalised) rpgrip1<fh314/fh314> ZDB-PUB-171206-7; (apoptotic) rpgrip1<fh314/fh314> ZDB-PUB-210703-36; (apoptotic process increased occurrence) rpgrip1<fh314/fh314> ZDB-PUB-210703-36; 7 more
- rpgrip1l (RPGRIP1 like): (photoreceptor outer segment decreased amount) rpgrip1l<uab15/uab15> (AB) ZDB-PUB-221220-6
- sacs (sacsin molecular chaperone): (morphology) sacs<irc1/irc1> ZDB-PUB-250109-210
- sec13 (SEC13 homolog, nuclear pore and COPII coat complex component): (decreased amount) WT + MO2-sec13 ZDB-PUB-130408-14
- shha (sonic hedgehog signaling molecule a): (decreased amount) shha<tbx392/+> ZDB-PUB-080527-28; (irregular spatial pattern) shha<tbx392/+> ZDB-PUB-080527-28
- slbp (stem-loop histone mRNA binding protein): (decreased amount) slbp<ty77e/ty77e> ZDB-PUB-190130-16
- snx5 (sorting nexin 5): (increased amount) mi2001Tg + MO1-snx5 + MO2-snx5 ZDB-PUB-150204-8
- srrm3 (serine/arginine repetitive matrix 3): (photoreceptor outer segment disorganized) srrm3<crg3/crg3> ZDB-PUB-220722-6
- stra6l (STRA6-like): (photoreceptor outer segment mislocalised) stra6l<muz97/muz97> ZDB-PUB-171128-15; (photoreceptor outer segment decreased amount) stra6l<muz97/muz97> ZDB-PUB-171128-15; (photoreceptor outer segment decreased length) stra6l<muz97/muz97> ZDB-PUB-180504-9; 1 more
- synj1 (synaptojanin 1): (Golgi apparatus morphology) synj1<a14/a14>; w136Tg ZDB-PUB-140303-26; (photoreceptor inner segment physical object quality) synj1<a14/a14>; w63Tg ZDB-PUB-140303-26; (autophagy process quality) synj1<a14/a14>; w138Tg ZDB-PUB-140303-26; 11 more
- tbx2b (T-box transcription factor 2b): (decreased amount) tbx2b<p25bbtl/p25bbtl> ZDB-PUB-090204-29; (decreased amount) tbx2b<c144/+>; tbx2b<p25bbtl/+> ZDB-PUB-090204-29; (decreased amount) tbx2b<p25bbtl/p25bbtl>; fl1Tg ZDB-PUB-090204-29; 1 more
- tctn1 (tectonic family member 1): (photoreceptor outer segment decreased amount) tctn1<uab19/uab19> (AB) ZDB-PUB-221220-6
- tgif1 (TGFB-induced factor homeobox 1): (decreased amount) tgif1<fh258/fh258> ZDB-PUB-190108-10
- thrb (thyroid hormone receptor beta): (cellular response to UV increased magnitude) thrb<nds2/+> ZDB-PUB-200623-5; (retinal cone cell differentiation disrupted) thrb<stl627/stl627>; q22Tg ZDB-PUB-200617-12; (decreased amount) thrb<stl627/stl627> ZDB-PUB-200617-12; 8 more
- tmem216 (transmembrane protein 216): (cell body mislocalised) tmem216<zf3395/zf3395> (AB/TU) ZDB-PUB-200721-5; (decreased distribution) tmem216<zf3394/zf3394> (AB/TU) ZDB-PUB-200721-5; (cone photoreceptor outer segment absent) tmem216<zf3395/zf3395> (AB/TU) ZDB-PUB-200721-5; 4 more
- tmem67 (transmembrane protein 67): (photoreceptor outer segment decreased amount) tmem67<uab14/uab14> (AB) ZDB-PUB-221220-6
- ttll11 (tubulin tyrosine ligase-like family, member 11): (disorganized) ttll11<zf3547/zf3547> ZDB-PUB-210528-2; (spatial pattern) ttll11<zf3547/zf3547> ZDB-PUB-210528-2
- tubgcp4 (tubulin gamma complex component 4): (decreased amount) WT + MO1-tubgcp4 ZDB-PUB-150331-15; (decreased amount) WT + MO2-tubgcp4 ZDB-PUB-150331-15
- uhrf1 (ubiquitin-like with PHD and ring finger domains 1): (morphology) uhrf1<hi3020Tg/hi3020Tg> ZDB-PUB-101209-12
- unc119c (unc-119 lipid binding chaperone c): (decreased amount) WT + MO3-unc119c ZDB-PUB-160417-12; (degenerate) WT + MO3-unc119c ZDB-PUB-160417-12
- ush1c (Usher syndrome 1C): (cytoskeleton of presynaptic active zone detached from retinal outer plexiform layer postsynaptic density) AB + MO1-ush1c ZDB-PUB-110719-25
- ush2a (Usher syndrome 2A (autosomal recessive, mild)): (absent) ush2a<hzu6/hzu6> ZDB-PUB-180923-3; (decreased length) ush2a<hzu6/hzu6> ZDB-PUB-180923-3
- yoi: (quality) yoi<s121> ZDB-PUB-060503-2; (decreased length) yoi<s121/s121> ZDB-PUB-051207-7; (morphology) yoi<s121/s121> ZDB-PUB-051207-7
- znf513a (zinc finger protein 513a): (decreased amount) WT + MO1-znf513a ZDB-PUB-100830-5
- znf644a (zinc finger protein 644a): (absent) AB + MO1-znf644a ZDB-PUB-160823-4

Further genes annotated to more specific terms (6):
ift74, vps16, foxq2, foxd1, tulp1a, grna
